SUMO transferase activity
Candida tropicalis MYA-3404, Gene Ontology annotations

Catalysis of the transfer of SUMO from one protein to another via the reaction X-SUMO + Y = Y-SUMO + X, where both X-SUMO and Y-SUMO are covalent linkages.

Identifier: GO:0019789
Parent terms: is a ubiquitin-like protein transferase activity
Child terms with annotated genes: SUMO ligase activity (1)
Aspect: molecular function
Evidence codes: IEA electronic annotation

Genes annotated directly (1):
- MMS21 (SUMO ligase): enables, IEA

Further genes annotated to more specific terms (1):
FGR3
